Organism: Homo sapiens
Source: Harmonizome dataset Pathway Commons Protein-Protein Interactions
Set type: interacting protein
Association: protein-protein associations from low-throughput or high-throughput protein-protein interaction data
Measurement: association by data aggregation

Genes (100):
- ACTN2 (actinin alpha 2)
- ADPGK (ADP dependent glucokinase)
- ANKRD2 (ankyrin repeat domain 2)
- ATP2B1 (ATPase plasma membrane Ca2+ transporting 1)
- ATP2B2 (ATPase plasma membrane Ca2+ transporting 2)
- ATP2B3 (ATPase plasma membrane Ca2+ transporting 3)
- ATP2B4 (ATPase plasma membrane Ca2+ transporting 4)
- ATXN1 (ataxin 1)
- CACNA1A (calcium voltage-gated channel subunit alpha1 A)
- CACNA1B (calcium voltage-gated channel subunit alpha1 B)
- CACNA1C (calcium voltage-gated channel subunit alpha1 C)
- CACNA1D (calcium voltage-gated channel subunit alpha1 D)
- CACNA1E (calcium voltage-gated channel subunit alpha1 E)
- CACNA2D2 (calcium voltage-gated channel auxiliary subunit alpha2delta 2)
- CACNA2D3 (calcium voltage-gated channel auxiliary subunit alpha2delta 3)
- CACNB1 (calcium voltage-gated channel auxiliary subunit beta 1)
- CACNB2 (calcium voltage-gated channel auxiliary subunit beta 2)
- CACNB3 (calcium voltage-gated channel auxiliary subunit beta 3)
- CACNB4 (calcium voltage-gated channel auxiliary subunit beta 4)
- CACNG2 (calcium voltage-gated channel auxiliary subunit gamma 2)
- CACNG4 (calcium voltage-gated channel auxiliary subunit gamma 4)
- CAMK2A (calcium/calmodulin dependent protein kinase II alpha)
- CATSPER1 (cation channel sperm associated 1)
- CATSPER2 (cation channel sperm associated 2)
- CATSPER3 (cation channel sperm associated 3)
- CATSPER4 (cation channel sperm associated 4)
- CATSPERB (catsper channel auxiliary subunit beta)
- CATSPERD (catsper channel auxiliary subunit delta)
- CATSPERG (catsper channel auxiliary subunit gamma)
- CHORDC1 (cysteine and histidine rich domain containing 1)
- CLIC2 (CLIC family member 2)
- CNGA1 (cyclic nucleotide gated channel subunit alpha 1)
- CNGB1 (cyclic nucleotide gated channel subunit beta 1)
- CSRP3 (cysteine and glycine rich protein 3)
- ENO1 (enolase 1)
- ENO3 (enolase 3)
- FAS (Fas cell surface death receptor)
- FKBP1B (FKBP prolyl isomerase 1B)
- FYN (FYN proto-oncogene, Src family tyrosine kinase)
- HSPA8 (heat shock protein family A (Hsp70) member 8)
- HSPB3 (heat shock protein family B (small) member 3)
- HSPG2 (heparan sulfate proteoglycan 2)
- HTR3A (5-hydroxytryptamine receptor 3A)
- HTR3B (5-hydroxytryptamine receptor 3B)
- HTR3C (5-hydroxytryptamine receptor 3C)
- HTR3D (5-hydroxytryptamine receptor 3D)
- ITPR1 (inositol 1,4,5-trisphosphate receptor type 1)
- ITPR2 (inositol 1,4,5-trisphosphate receptor type 2)
- ITPR3 (inositol 1,4,5-trisphosphate receptor type 3)
- KLHL41 (kelch like family member 41)
- LAMTOR5 (late endosomal/lysosomal adaptor, MAPK and MTOR activator 5)
- LHX4 (LIM homeobox 4)
- MCOLN1 (mucolipin TRP cation channel 1)
- MCOLN2 (mucolipin TRP cation channel 2)
- MCOLN3 (mucolipin TRP cation channel 3)
- MDM2 (MDM2 proto-oncogene)
- MSTN (myostatin)
- MYOZ1 (myozenin 1)
- MYOZ2 (myozenin 2)
- MYOZ3 (myozenin 3)
- NUP133 (nucleoporin 133)
- ORAI1 (ORAI calcium release-activated calcium modulator 1)
- P2RX1 (purinergic receptor P2X 1)
- PAX7 (paired box 7)
- PDPK1 (3-phosphoinositide dependent protein kinase 1)
- PRKD1 (protein kinase D1)
- RELA (RELA proto-oncogene, NF-kB subunit)
- RYR1 (ryanodine receptor 1)
- RYR2 (ryanodine receptor 2)
- RYR3 (ryanodine receptor 3)
- SMURF2 (SMAD specific E3 ubiquitin protein ligase 2)
- SRI (sorcin)
- STIM1 (stromal interaction molecule 1)
- TPCN1 (two pore segment channel 1)
- TPCN2 (two pore segment channel 2)
- TRDN (triadin)
- TRIM55 (tripartite motif containing 55)
- TRIM63 (tripartite motif containing 63)
- TRPA1 (transient receptor potential cation channel subfamily A member 1)
- TRPC1 (transient receptor potential cation channel subfamily C member 1)
- TRPC3 (transient receptor potential cation channel subfamily C member 3)
- TRPC4 (transient receptor potential cation channel subfamily C member 4)
- TRPC4AP (transient receptor potential cation channel subfamily C member 4 associated protein)
- TRPC5 (transient receptor potential cation channel subfamily C member 5)
- TRPC6 (transient receptor potential cation channel subfamily C member 6)
- TRPC7 (transient receptor potential cation channel subfamily C member 7)
- TRPM1 (transient receptor potential cation channel subfamily M member 1)
- TRPM2 (transient receptor potential cation channel subfamily M member 2)
- TRPM3 (transient receptor potential cation channel subfamily M member 3)
- TRPM6 (transient receptor potential cation channel subfamily M member 6)
- TRPM7 (transient receptor potential cation channel subfamily M member 7)
- TRPM8 (transient receptor potential cation channel subfamily M member 8)
- TRPV1 (transient receptor potential cation channel subfamily V member 1)
- TRPV2 (transient receptor potential cation channel subfamily V member 2)
- TRPV3 (transient receptor potential cation channel subfamily V member 3)
- TRPV4 (transient receptor potential cation channel subfamily V member 4)
- TRPV5 (transient receptor potential cation channel subfamily V member 5)
- TRPV6 (transient receptor potential cation channel subfamily V member 6)
- TTC19 (tetratricopeptide repeat domain 19)
- TTN (titin)

Gene list: TCAP
titin-cap. Sarcomere assembly is regulated by the muscle protein titin. Titin is a giant elastic protein with kinase activity that extends half the length of a sarcomere. It serves as a scaffold to which myofibrils and other muscle related proteins are attached. This gene encodes a protein found in striated and cardiac muscle that binds to the titin Z1-Z2 domains and is a substrate of titin kinase, interactions thought to be critical to sarcomere assembly. Mutations in this gene are associated with limb-girdle muscular dystrophy type 2G. [provided by RefSeq, Jul 2008] (NCBI Entrez Gene Database, 8557)
Link: http://www.ncbi.nlm.nih.gov/gene/8557
